Organism: Homo sapiens
Source: CellMarker 2.0
Tissue: Blood
Condition: normal

Marker genes (1):
- FGFBP2 (fibroblast growth factor binding protein 2): experiment (PMID 34973310)

Cell type: CD4+ cytotoxic T lymphocyte, Blood
Papers: Transcriptomes of MPO-Deficient Patients with Generalized Pustular Psoriasis Reveals Expansion of CD4 + Cytotoxic T Cells and an Involvement of the Complement System. The Journal of investigative dermatology 2022 (PMID 34973310)
